molybdopterin-synthase sulfurtransferase activity
Canis lupus familiaris, Gene Ontology annotations

Catalysis of the reaction: [Molybdopterin-synthase sulfur-carrier protein]-Gly-Gly-AMP + [cysteine desulfurase]-S-sulfanyl-L-cysteine = AMP [molybdopterin-synthase sulfur-carrier protein]-Gly-NH-CH(2)-C(O)SH + cysteine desulfurase.

Identifier: GO:0061604
Parent terms: is a sulfurtransferase activity
Aspect: molecular function
Evidence codes: IEA electronic annotation

Genes annotated directly (1):
- MOCS3 (molybdenum cofactor synthesis 3): enables, IEA
